Organism: Bos taurus
Source: Gene Ontology annotations
Aspect: cellular component
Evidence codes: IBA biological aspect of ancestor; IEA electronic annotation

Genes annotated directly (1):
- COL10A1: part of, IBA; IEA

GO term: collagen type X trimer
A collagen homotrimer of alpha1(X) chains; type X collagen triple helices form hexagonal networks (sheets).
Identifier: GO:0005599
Parent terms: is a network-forming collagen trimer; part of hexagonal collagen network
